Organism: Homo sapiens
Source: Enrichr library ENCODE Histone Modifications 2015
Set type: genes marked by a histone modification in a cell type, from ChIP-seq
Resource: http://genome.ucsc.edu/ENCODE/downloads.html

Genes (2000):
AAAS AARSD1 ABCB10 ABCC5 ABCF2 ABCF3 ABHD14B ABHD17B ABRAXAS2 ACAD10 ACAD11 ACAD9 ACBD3 ACER3 ACOT13 ACOX1 ACP2 ACP3 ACTMAP ACTR10 ACTR1A ACTR3 ACTR5 ACY1 ADAM17
ADAM19 ADAMTS14 ADAMTSL5 ADCK2 ADGRF1 ADIPOR2 ADK ADNP AFG1L AGL AGO3 AGPS AHCYL2 AHSA1 AHSA2P AIFM1 AIG1 AIRIM AKAP10 AKR1A1 AKR7A2 AKT1S1 ALDH4A1 ALG14 ALKBH4
ALYREF AMACR AMOTL2 ANAPC1 ANAPC10 ANAPC15 ANAPC7 ANGEL2 ANKFY1 ANKLE1 ANKRA2 ANKRD12 ANKRD18DP ANKRD50 ANKRD54 ANKS3 ANO6 ANXA9 AP1AR AP1G1 AP3M1 AP5M1 AP5S1 APEH APEX1
APEX2 APPL1 APPL2 ARAP2 ARB2A ARF1 ARFGAP1 ARFGAP2 ARFGEF1 ARFIP1 ARFIP2 ARHGAP10 ARHGAP21 ARHGAP22 ARHGAP27 ARHGAP29 ARHGAP42 ARHGEF1 ARHGEF16 ARHGEF19 ARHGEF2 ARHGEF37 ARK2N ARL14 ARL2
ARL2-SNX15 ARL6IP1 ARL6IP6 ARMC1 ARMC10 ARMC6 ARMC8 ARMCX5 ARMCX5-GPRASP2 ARMH1 ARPC1A ARRDC2 ARSK ASAP1 ASB1 ASB16-AS1 ASB3 ASCC3 ASH2L ASPSCR1 ASXL1 ATAD1 ATAD2B ATF1 ATG10
ATG101 ATG4C ATOSA ATP5F1E ATP5MG ATP5MK ATP6V0A2 ATP6V0B ATP6V0C ATP6V1C1 ATP6V1D ATP6V1E1 ATP6V1G1 ATP8B1 ATR ATRX ATXN1L AUNIP B3GNT4 B3GNT9 B4GALT4 B9D2 BANK1 BBS2 BCL2L13
BCL2L2 BCL2L2-PABPN1 BCLAF1 BDNF-AS BEND3 BEX3 BICDL3P BICRA BLTP3A BMP1 BOK-AS1 BORCS7 BORCS7-ASMT BPHL BRAP BRAT1 BRD3OS BRD8 BRI3BP BRIX1 BRMS1 BRPF3 BRWD1 BTBD1 BUB1
C11orf58 C11orf71 C14orf93 C15orf61 C16orf95 C17orf58 C19orf12 C1GALT1C1 C1orf174 C1orf210 C1orf53 C2orf68 C3orf38 C5orf15 C6orf52 C6orf89 C8G C8orf82 C9orf43 CACHD1 CACTIN CAGE1 CAMLG CAPN1 CARD10
CARD8-AS1 CARF CARMIL1 CASC2 CASC3 CASK CASP9 CASTOR3P CAT CATSPERQ CAVIN3 CBARP CBFB CBX3 CBX5 CCDC102A CCDC124 CCDC134 CCDC157 CCDC167 CCDC180 CCDC191 CCDC22 CCDC25 CCDC28A
CCDC57 CCDC63 CCDC77 CCDC78 CCDC87 CCDC97 CCNB1 CCNO CCT5 CCT6A2P CCT6B CD164 CD46 CD68 CDAN1 CDC123 CDC25B CDC26 CDC37L1 CDCA5 CDIN1 CDK11A CDK11B CDK12 CDK13
CDK2 CDK2AP2 CDKAL1 CDKN2AIP CEBPD CEBPG CELSR1 CENPO CENPP CEP120 CEP19 CEP192 CEP250 CEP290 CEP350 CEP41 CEP44 CEP57L1 CEP70 CEP76 CEP78 CFAP61 CFAP68 CHAC2 CHCHD1
CHCHD2 CHD9 CHERP CHMP6 CHTOP CILK1 CIMIP2C CIP2A CIRBP-AS1 CKAP2 CLASP2 CLASRP CLCN7 CLHC1 CLIP1 CLNS1A CLTA CMPK2 CNKSR3 CNOT1 COA1 COA5 COA6 COL4A5 COMMD10
COMMD6 COP1 COPG1 COPS2 COQ10A COQ10B COQ7 CORO1B COX10 COX11 COX15 COX4I1 COX5B COXFA4 CPEB2 CPNE8 CPSF1 CPSF2 CPSF4 CRABP2 CRCP CRTC3 CRYZ CSDE1 CSGALNACT2
CSNK1D CSNK2A1 CSRP1 CST6 CSTF2 CSTF3 CTDSPL2 CTTNBP2NL CUEDC1 CWF19L1 CXADR CYB561D2 CYBA CYP4F11 CYP4V2 CYRIB DBF4 DBF4B DBNL DCAF10 DCAF16 DCK DCLRE1C DCP1A DCP1B
DCTD DCTN5 DCUN1D2 DDB1 DDOST DDX19A DDX20 DDX21 DDX24 DDX31 DDX41 DDX5 DDX50 DDX51 DEDD2 DEF6 DELE1 DENND2C DERL1 DESI2 DET1 DHFR DHRS3 DHRS4 DHRS4L1
DHX35 DIAPH3 DICER1 DIMT1 DIPK1A DIPK1B DISP1 DLG1 DLG5 DMAC2L DNAAF10 DNAAF5 DNAAF8 DNAH14 DNAJA1 DNAJA3 DNAJB2 DNAJB4 DNAJB9 DNAJC13 DNAJC18 DNAJC28 DNAJC4 DNAJC9-AS1 DNASE1L1
DNTTIP1 DOCK3 DOCK5 DONSON DPAGT1 DPH3 DPM1 DPY19L4 DPY30 DSCC1 DSN1 DST DTL DTWD1 DTX3L DTYMK DXO DYM DYNC1LI1 DYNC2I1 DYNC2I2 DZANK1 EAF1 EBLN3P EBPL
ECD ECE1 ECHDC1 ECSIT EDC3 EDRF1 EEF1AKMT2 EEF1B2 EEIG1 EHD4 EID1 EIF2AK4 EIF2B5 EIF2S3 EIF3A EIF3B EIF3I EIF3J EIF4A3 EIF4E2 EIF5A ELMO3 ELP3 ELP5 EMB
EMC7 EMC8 EME1 EMP2 EMSY ENO4 ENTR1 ENY2 EOLA1 EP300 EPM2AIP1 EPN1 EPRS1 ERBB2 ERCC6L ERG28 ERH ERICH5 ERLEC1 ERLIN1 ERO1A ERP29 ERV3-1 ESD ESF1
ESPL1 ESR2 ETF1 ETFA ETV3 EVA1C EWSR1 EXOC3 EXOC3-AS1 EXOC5 EXOSC3 EXOSC4 EXOSC9 EZH2 FAM110A FAM110C FAM117B FAM149B1 FAM168B FAM171B FAM174A FAM24B FAM24B-CUZD1 FAN1 FANCA
FANCD2 FANCG FASTKD2 FASTKD4 FASTKD5 FAU FBXL18 FBXL3 FBXL5 FBXO22 FBXO4 FBXO42 FBXO5 FBXO7 FBXW2 FCHO2 FCHSD2 FCSK FECH FGFR1OP2 FIBCD1 FIBP FIGNL1 FKRP FLCN
FLJ37035 FLJ40852 FLJ90757 FLVCR1-DT FNDC3A FNTA FOXO3 FOXRED2 FRAT1 FRAT2 FRG1 FRMD8 FRS2 FSIP1 FTSJ1 FUBP1 FYRD1 FZD1 FZD7 G6PD GAA GABARAP GADD45GIP1 GAK GALK2
GAPVD1 GAREM1 GARIN5A GATC GATD1 GBA2 GBX2 GDAP2 GDI2 GEM GEMIN2 GEMIN7 GEMIN8P4 GEN1 GFM2 GGH GINS1 GK5 GLA GLB1 GLMN GLOD4 GLYCTK GMPR2 GNAQ
GNB1 GNB1L GNPDA1 GNRHR2 GOLGA5 GOPC GOSR2 GPAA1 GPATCH2 GPC4 GPN3 GPR39 GPR87 GPRIN1 GPS2 GRAMD1A GRAMD2A GRIPAP1 GRWD1 GSPT1 GSTCD GTF2A2 GTF2H1 GTF2H3 GTF3C2
GTF3C4 GTF3C6 GTPBP4 GTSE1 GTSE1-DT GUSB H2BC21 H2BC26 H4C3 H4C4 H6PD HACD1 HADHA HADHB HARS1 HARS2 HAS3 HASPIN HAUS2 HAUS6 HAX1 HCN3 HDAC7 HDGF HDHD2
HDLBP HEATR1 HEATR6 HEBP2 HECTD2 HELLS HELQ HEMK1 HEXA HEXA-AS1 HEXIM1 HIGD2A HILPDA HIVEP1 HJURP HLA-H HMCES HMG20A HMGN2 HMOX1 HNRNPA0 HNRNPA1L2 HNRNPDL HNRNPR HOOK2
HPS4 HPS5 HR HS3ST1 HSP90AA1 HSPE1 HSPE1-MOB4 HSPH1 HTATSF1 HTR7 HTRA2 HTT HTT-AS HYPK ICAM5 IDE IDH1 IDH3B IDUA IER2 IER5 IFI27L1 IFITM3 IFNAR1 IFNGR1
IFT122 IFT70A IGBP1 IGHMBP2 IK IKBIP IKBKG IL13RA1 IL17RA IL4I1 IL4R IMPDH1 ING5 INO80 INPP5B INSR INTS12 INTS13 INTS14 INTS5 INTS8 INTS9 IPO13 IRAK4 IRF1
IRF5 IRF9 ISG20 ISG20L2 ITFG2 ITGA1 ITGA5 ITGAV ITPKC ITSN2 IVD IVNS1ABP IWS1 JADE2 JMJD6 KANK2 KAT6A KAT6B KAT7 KBTBD4 KBTBD6 KCNAB2 KCNK6 KCTD13 KCTD20
KCTD5 KDELR3 KDF1 KDM5A KDSR KGD4 KHDC4 KIAA0753 KIF13A KIF14 KIF20A KIF20B KIF26A KIF2C KIFC3 KISS1R KLC1 KLHDC1 KLHDC2 KLHDC4 KLHL11 KLHL17 KLHL2 KLHL29 KLHL36
KLHL7 KPTN KRT10-AS1 KRT23 KTN1 KTN1-AS1 KXD1 L2HGDH LACC1 LAMTOR2 LARP4 LARP6 LCORL LENG9 LEO1 LEPROTL1 LETM1 LETMD1 LGALS1 LIAS LIN7C LINC00460 LIPT1 LIPT2 LLPH
LNP1 LOC100129518 LOC100129961 LOC100130581 LOC100130691 LOC100131067 LOC100131496 LOC100131655 LOC100132707 LOC100133315 LOC100133957 LOC100134713 LOC100268168 LOC100286938 LOC100287177 LOC100288842 LOC100289495 LOC100499484 LOC100505648 LOC100505666 LOC100505681 LOC100506012 LOC100506046 LOC100506190 LOC100506810
LOC100506963 LOC100507173 LOC100507250 LOC100507266 LOC100507564 LOC100507589 LOC100507634 LOC100616668 LOC146336 LOC148189 LOC148413 LOC153684 LOC158572 LOC253039 LOC255512 LOC257396 LOC284385 LOC285074 LOC340544 LOC388906 LOC399815 LOC401588 LOC440288 LOC595101 LOC643770
LOC646762 LOC647323 LOC647979 LOC654433 LOC728613 LOC728730 LOC728752 LOC729013 LOC730755 LOC93622 LOC96610 LPAR2 LPCAT1 LPXN LRIG2 LRIG3 LRP10 LRP12 LRPPRC LRR1 LRRC47 LRRC49 LRRC57 LRRC75B LRRC8C
LRRN2 LRWD1 LSG1 LSM1 LSM4 LSM7 LTBR LTO1 LTV1 LUC7L3 LYPD6 LYRM4 LYSET MACC1 MACF1 MACROD1 MAD1L1 MADD MAGI3 MAGOH MAK16 MAN1A1 MAN2C1 MANEA MANEAL
MAP2K2 MAP2K7 MAP3K5 MAP3K7 MAP3K9 MAP7D1 MAPK1 MAPK12 MAPK7 MARCHF3 MARCHF6 MARCHF7 MATCAP1 MAU2 MAVS MBLAC1 MBTPS1 MCAT MCC MCCC2 MCEE MCFD2 MCM2 MCM8 MCOLN3
MCRS1 MCTS2 MCUB MDH2 MDN1 MDP1 MEAF6 MED1 MED19 MED20 MED28 MED8 MEMO1 METTL18 METTL21A METTL23 METTL25 METTL26 METTL2B METTL4 METTL6 METTL9 MFAP1 MFSD11 MGAT4B
MGC72080 MICOS10 MICOS10-NBL1 MINDY2 MINDY3 MIR1281 MIR145 MIR1539 MIR1915 MIR21 MIR210 MIR23A MIR3184 MIR3613 MIR3621 MIR3936HG MIR423 MIR4453 MIR4515 MIR4523 MIR4664 MIR4665 MIR4669 MIR4707 MIR4738
MIR4754 MIR4767 MIR4787 MIR636 MIR658 MIR718 MIR933 MIS12 MKRN2 MLEC MLH1 MLKL MLX MMS19 MMS22L MNX1-AS1 MOAP1 MON1A MON1B MOSMO MPHOSPH10 MPHOSPH6 MPLKIP MPPE1 MRM3
MRNIP MRPL1 MRPL12 MRPL15 MRPL16 MRPL19 MRPL21 MRPL27 MRPL33 MRPL35 MRPL43 MRPL47 MRPL49 MRPL9 MRPS12 MRPS14 MRPS16 MRPS18A MRPS2 MRPS21 MRPS23 MRPS26 MRPS27 MRPS31 MRTFB
MTARC2 MTCH1 MTERF4 MTFP1 MTFR1L MTHFR MTHFSD MTIF2 MTIF3 MTRF1 MTRF1L MUM1 MXD3 MXD4 MYD88 MYL12A MYLK-AS1 MYO1D MYO5A MYO6 MYO9A MZT2A N4BP1 N4BP2 N4BP3
NAA15 NAA20 NAA30 NAA38 NAA50 NAF1 NAGK NAIF1 NARS1 NASP NAT10 NBPF3 NCAPD3 NCAPG NCAPH NCAPH2 NCDN NCEH1 NCLN NCOA7 NCOR1 NCSTN NDC80 NDOR1 NDUFA1
NDUFA13 NDUFA2 NDUFA9 NDUFAF1 NDUFAF5 NDUFAF6 NDUFB4 NDUFB5 NDUFB6 NDUFB8 NDUFS3 NDUFS7 NDUFV3 NECAB3 NECAP1 NEU3 NEURL4 NFATC2IP NFS1 NFYA NIPA2 NIPAL1 NIPBL NKIRAS1 NME1
NME1-NME2 NME6 NOC4L NOL10 NOL11 NOL8 NOP56 NR1D1 NR1H2 NR2C2 NR2F1-AS1 NR2F6 NRAS NRDC NRF1 NSA2 NSL1 NSMCE1 NSMCE3 NSUN3 NSUN4 NT5C3A NUDT15 NUDT22 NUDT5
NUDT9 NUF2 NUFIP1 NUMA1 NUP133 NUP155 NUP214 NUP43 NUP58 NUP88 OAS3 OAZ2 OFD1 OGA OGFOD3 OPLAH ORC3 ORC6 OSBPL11 OSGEP OSGIN1 OSMR OTUD6B OTX1 P2RY1
P2RY2 P3H4 P4HA2 PABIR1 PABIR2 PAK1IP1 PALB2 PAM PAN3 PANX1 PAPOLA PAPSS1 PATJ PBK PBX3 PCGF1 PCGF6 PCLO PCMT1 PCMTD1 PCNA-AS1 PCNP PCNX4 PCOTH PCYT1A
PDCD11 PDK1 PDK2 PDSS1 PDXDC1 PEBP1 PEX11B PEX12 PEX13 PEX16 PEX6 PFDN1 PFDN5 PGAP4 PGD PGGT1B PGM2 PHAX PHF1 PHF2 PHF6 PHLDA2 PHRF1 PI4KB PIAS2
PIDD1 PIGP PIGQ PIGT PIGV PIGX PIK3R1 PIK3R2 PILRB PIP4P2 PIP5K1A PITPNB PJA2 PKMYT1 PLA2G4C PLAGL2 PLAU PLBD2 PLD6 PLEC PLEKHA4 PLEKHA8P1 PLEKHH1 PLEKHN1 PLGRKT
PLK4 PLLP PLOD1 PLPP1 PLXNA3 PMM2 PMS2 PNN POFUT1 POGK POGLUT1 POLD3 POLE3 POLQ POLR1C POLR2I POLR2L POLR2M POLR3A POLR3C POLR3D POLR3F POM121C POMK POP4
POP7 PPFIBP2 PPIC PPID PPIL3 PPIL4 PPME1 PPOX PPP1CB PPP1R9A PPP2R1B PPP4R1 PPP4R3A PPP5C PPP6C PPP6R3 PPWD1 PRDM10 PRELID1 PREP PRH1-PRR4 PRKAA1 PRKAB2 PRKCD PRKCH
PRKCI PRKRIP1 PRMT2IP PRMT7 PRMT9 PROM2 PROSER1 PRPF3 PRPF8 PRR19 PRR5-ARHGAP8 PRRG4 PRSS22 PRXL2B PRXL2C PSAP PSAT1 PSEN2 PSMA3 PSMA5 PSMA7 PSMB1 PSMB2 PSMB4 PSMC3
PSMC5 PSMC6 PSMD13 PSMD14 PSMD7 PSME3 PSME4 PSMG1 PSPH PSRC1 PTAR1 PTBP2 PTCD2 PTK6 PTPDC1 PTPN14 PTPN23 PTPRE PTPRF PTRHD1 PUM3 PUSL1 PWWP2B PXT1 PYGB
PYGO2 PYROXD2 QARS QRSL1 RAB11FIP2 RAB17 RAB20 RAB25 RAB27B RAB28 RAB2A RAB3GAP1 RABGAP1 RABGEF1 RABL6 RAD1 RAD51 RAD51AP1 RAD54B RALGAPB RALY RAMAC RANGRF RAP2C RAPGEF5
RAPH1 RARS2 RASA1 RAVER1 RB1 RB1CC1 RBAK RBAK-RBAKDN RBCK1 RBFOX2 RBL1 RBM14 RBM14-RBM4 RBM15B RBM33 RCBTB1 RCBTB2 RDH10 RECQL RECQL4 REEP3 REPIN1 RESF1 REV3L RFC4
RFK RFT1 RFXANK RGP1 RGS9BP RHOT1 RHOV RIC1 RIC8B RILPL1 RIN1 RINL RIOK2 RIOX1 RIPK2 RLF RMND5B RMP64 RNASEH2A RNASEL RNF113A RNF123 RNF138 RNF139 RNF170
RNF19A RNF20 RNF217-AS1 RNF25 RNF4 RNF41 RNFT1 RNU11 ROCK1P1 ROMO1 RPA1 RPAP2 RPAP3 RPE RPL18 RPL22 RPL26L1 RPL30 RPL32P3 RPL35 RPL35A RPL36AL RPL39 RPL41 RPL7L1
RPN1 RPP25L RPP40 RPRD2 RPS12 RPS21 RPS24 RPS26 RPS6KC1 RPS9 RRAGA RREB1 RRP1 RRP36 RRP7A RSL1D1 RSL24D1 RSRP1 RTCA RTN4 RTN4IP1 RTN4R RUNDC1 RUSC2 RUVBL1
RUVBL2 RWDD1 RWDD2A RWDD2B RYBP S100A13 S100A3 SACK1B SAMD5 SAMM50 SANBR SAP18 SAP30L SAP30L-AS1 SAR1A SARS2 SART1 SASH1 SASS6 SAYSD1 SCAMP2 SCARB2 SCMH1 SCO1 SCRIB
SCYL3 SDF2 SDHAP1 SDHAP3 SDSL SEC23B SEC23IP SEC31A SECISBP2 SEM1 SEMA3A SEMA3C SEMA3F SEMA7A SEPTIN11 SERBP1 SERP1 SERPINI1 SERTAD3 SETD5 SETD6 SETD7 SF1 SF3B1 SF3B3
SFMBT1 SFPQ SFSWAP SFT2D1 SFT2D2 SGF29 SGO1 SH3BGR SH3BP1 SH3YL1 SHARPIN SHPK SIGMAR1 SIRT5 SKA3 SKP1 SLC10A7 SLC12A2-DT SLC15A4 SLC22A15 SLC22A23 SLC25A10 SLC25A11 SLC25A12 SLC25A15
SLC25A16 SLC25A40 SLC25A43 SLC25A5-AS1 SLC29A2 SLC30A4 SLC30A6 SLC30A9 SLC33A1 SLC33A2 SLC35A4 SLC35B3 SLC35D2 SLC35E2B SLC35F3 SLC35G2 SLC38A10 SLC38A6 SLC39A9 SLC43A2 SLC46A1 SLC66A1 SLC71A1 SLC7A6OS SLC9A7
SLIRP SMAD4 SMAD5 SMAGP SMARCA4 SMARCE1 SMC3 SMC5 SMDT1 SMG6 SMG8 SMIM14 SMIM26 SMIM5 SMIM7 SMURF1 SMYD4 SMYD5 SNAI3-AS1 SNAP47 SNAPC1 SNAPC3 SNAPC5 SNAPIN SND1
SNF8 SNORA16A SNORA74A SNORD15A SNORD25 SNORD43 SNORD45C SNORD76 SNRPD2 SNW1 SNX10 SNX15 SNX16 SNX17 SNX21 SNX5 SOCS3 SOWAHB SP100 SP110 SPAG4 SPAG5-AS1 SPAG7 SPAST SPATA12
SPATA24 SPCS2 SPG7 SPHK2 SPICE1 SPIDR SPIN1 SPPL2B SPTY2D1 SQOR SREK1IP1 SRP14 SRP68 SRRD SRRM2 SRSF3 SRSF6 SS18 SSH2 SSH3 SSR1 ST20 ST3GAL6 ST7L STAG1
STAG3L4 STAM STARD3 STARD4 STARD7 STAT6 STEAP3 STK11IP STK16 STK36 STK39 STMP1 STPG2 STRAP STRN STX18 STX5 STXBP4 STYK1 SUCLG1 SUCLG2 SUGP2 SUGT1 SUGT1P3 SUOX
SUPT5H SUPT6H SWSAP1 SYAP1 SYCP2L SYF2 SYS1-DBNDD2 SYT12 SYVN1 SZT2 TACO1 TAF15 TAF1A TAF5 TAF6 TAF7 TAGLN2 TAPT1-AS1 TARS1 TATDN1 TATDN3 TBC1D17 TBC1D19 TBC1D22A TBC1D9
TBC1D9B TBCE TBL1XR1 TBL2 TBX3 TBXAS1 TCAIM TCEAL9 TCF3 TDP2 TEC TENT5A TEP1 TERC TESK1 TEX22 TFAM TGDS TGS1 THADA THAP10 THAP11 THAP12 THAP5 THAP7
THAP8 THEM6 THSD1P1 TIFA TIGD1 TIMM10B TIMM22 TIMM9 TIMMDC1 TIMP1 TLCD2 TLE3 TLR5 TM9SF2 TM9SF3 TMC4 TMC5 TMC6 TMCO4 TMED1 TMED8 TMEM117 TMEM126A TMEM127 TMEM131
TMEM132A TMEM14C TMEM167A TMEM175 TMEM185B TMEM187 TMEM203 TMEM214 TMEM216 TMEM223 TMEM230 TMEM234 TMEM243 TMEM25 TMEM260 TMEM267 TMEM39B TMEM44 TMEM62 TMEM80 TMF1 TMOD3 TMTC2 TNFAIP8 TNFRSF10A
TNFRSF10A-DT TNPO1 TNRC6A TNS3 TOLLIP TOMM6 TOP2B TOP3A TOPBP1 TOR3A TP53BP2 TPGS1 TPK1 TPR TPST1 TPX2 TRA2A TRAP1 TRAPPC10 TRAPPC2 TRAPPC6B TRIAP1 TRIM3 TRIM33 TRIM4
TRIM44 TRIM56 TRIP4 TRMO TRMT1 TRMT5 TRMT6 TRMT61B TRPC4AP TRPM7 TRPT1 TSEN15 TSEN2 TSEN34 TSG101 TSNAX TSNAX-DISC1 TSPAN12 TSPAN31 TTC14 TTC23L TTC28-AS1 TTC3 TTC32 TTK
TTLL1 TTLL5 TTLL7 TUBB2A TUBGCP4 TUFM TULP3 TUSC2 TUT4 TWF1 TWNK TXNDC17 TYW2 U2AF1L4 UACA UBA52 UBA6 UBA6-DT UBAC2 UBAP2 UBE2D4 UBE2E1 UBE2E3 UBE2K UBE2Z
UBE3B UBFD1 UBL4A UBL5 UBL7 UBLCP1 UBOX5 UBQLN2 UBR5 UBTD2 UBTF UBXN1 UBXN2B UBXN8 UEVLD UFM1 UFSP2 UGCG UGDH UGGT1 ULK4 UNC50 UNG UPK3B UQCRQ
URGCP URM1 UROD UROS USE1 USO1 USP15 USP18 USP21 USP24 USP38 USP39 USP46 USP8 UTP14A UTP15 UTP23 UTP3 VAMP8 VAV2 VBP1 VCF1 VDAC3 VEZF1 VMA21
VPS13B VPS26A VPS26B VPS26C VPS37C VPS4B VPS51 VPS54 VRK2 VTI1A VTRNA1-1 WAPL WARS2 WASF2 WASH2P WDFY3 WDPCP WDR12 WDR3 WDR44 WDR54 WDR55 WDR73 WDR75 WDR83OS
WFDC3 WIPI2 WTAP WWC1 WWTR1-AS1 XKR8 XPA XPO5 XRCC2 XRCC4 XRN1 XRN2 XRRA1 XXYLT1 YAE1 YBEY YBX1 YES1 YIF1A YIPF3 YRDC YTHDC1 YTHDC2 YTHDF3 ZBED11
ZBED5 ZBED8 ZBTB11 ZBTB17 ZBTB35 ZBTB4 ZC3H13 ZC3H14 ZC3H15 ZC3H7A ZC3HC1 ZCCHC7 ZCCHC9 ZDHHC16 ZDHHC18 ZDHHC21 ZDHHC23 ZDHHC5 ZDHHC6 ZDHHC7 ZFAND1 ZFHX4 ZFPL1 ZFTA ZFX
ZFYVE19 ZFYVE9 ZGPAT ZKSCAN8 ZMIZ2 ZMYM1 ZMYND19 ZNF114 ZNF12 ZNF138 ZNF165 ZNF18 ZNF184 ZNF2 ZNF215 ZNF264 ZNF271P ZNF281 ZNF292 ZNF296 ZNF326 ZNF333 ZNF346 ZNF354B ZNF394
ZNF397 ZNF408 ZNF41 ZNF438 ZNF473 ZNF48 ZNF500 ZNF503 ZNF512 ZNF513 ZNF526 ZNF544 ZNF559-ZNF177 ZNF564 ZNF566 ZNF573 ZNF575 ZNF621 ZNF622 ZNF628 ZNF653 ZNF670 ZNF670-ZNF695 ZNF674 ZNF680
ZNF684 ZNF700 ZNF738 ZNF740 ZNF747 ZNF770 ZNF771 ZNF778 ZNF783 ZNF786 ZNF79 ZNF8 ZNF805 ZNF821 ZNF830 ZNF837 ZNHIT6 ZNRF3 ZPR1 ZRSR2 ZSCAN25 ZSCAN30 ZSCAN9 ZSWIM7 ZWINT

Set: H3K27ac HCT116 hg19
